# ZNF223 (zinc finger protein 223)

Organism: Homo sapiens
Source: TFLink, small- and large-scale evidence

Targets (284):
NUDT5, UBQLN1, CERKL, TMEM179B, SRSF4, POPDC3, VANGL1, POFUT4, KCNK2, DDX59, KCNH6, EGLN2, PELO, TBC1D4, CDK14, KRT13, PLD3, CDKN1C, EIF3K, FNTA, MED21, MSMP, CATSPERG, GARNL3, TNFRSF19,
IL17RB, GDF15, ZNF155, SUPT3H, TIMM44, PTS, TAB2, EMC3, ATF6, NMRAL1, SATB2, GBX1, MZT2A, PLA2G15, SPRY2, CMTR2, NAV1, RNF187, KPNA1, RFXANK, LYNX1, MEF2B, PPP2R5B, GATA2, ISYNA1,
ATL1, BMPR1A, SLC17A5, NCDN, SHKBP1, SLC37A1, LRRC8E, PRIMA1, GPS1, AEBP2, PTPRG, CNBP, AGMAT, KLHDC10, KDM6B, DBF4B, FAM221B, ABCB6, CASTOR3P, ZNF792, SLC35F2, SEPHS1, ACOT7, CWC25, GNE,
ICAM3, SPSB2, AKR1A1, IZUMO4, FANCC, DMAP1, ITGA1, LHX1, ST3GAL6, RND1, APCDD1, PPP6R2, PEX14, CASK, USP14, TMEM14C, ARNT, SPPL2A, IL13RA1, SLC9D1, LAMP1, CPTP, ANK3, TCEANC2, PDIK1L,
BCL9L, MCTP1, TMEM9, PTPN12, FCHSD2, CDC123, KCNN2, YARS1, RPS14, SHOX2, XPOT, HINT3, MAPKBP1, VTN, FES, PABPC1, MYOM3, LRRC71, NRN1, ZNF362, CEP170, ABCC4, DCUN1D2, CADM2, UBE2D3,
SPRY4, UBTF, ADPGK, ZNF7, PPP1R12C, TTLL13, TLK2, S100PBP, IGF2BP1, MIDN, DDX46, TMTC2, MLLT6, SEC24D, TIMM23B, NUCKS1, HIVEP1, PISD, TTLL10, AKR1D1, SEC31A, CYP2R1, ASB7, CHDH, COMMD5,
TMEM185A, RACGAP1, CMTR1, INTS11, BRWD1, PGM5, CORO2B, TGFB1I1, NSG1, DTX3, NUMBL, BORCS8, CD99, COG2, UFM1, LIG4, POLD4, SLC22A4, CCDC146, CLSTN1, RUBCN, TDRP, ARHGEF37, DGAT2, ADRB1,
ERI1, ZNRF2, RETREG3, FAM20A, INPP5J, TBC1D32, FGF9, WNT2B, ZNF529, CAMK2D, EOGT, MARK3, ACLY, BOLA1, TMEM14B, RCAN1, PARG, CUEDC1, FYTTD1, TMEM132E, BTG1, ZMPSTE24, DEPDC5, SEC22C, VWA5B2,
EFNA1, BCL2, STK10, TTC1, ETV2, TMEM8B, PLEKHH3, ST3GAL5, SLC25A45, NMRK1, SDCCAG8, PWWP3A, MOB3A, SYMPK, TTLL6, SMARCAD1, ATP5ME, MFSD12, ST6GAL1, RFC2, BRD4, TPD52L1, MYLK, ECI1, KICS2,
RICTOR, PDF, ATP7B, CPN2, PPP2R2C, ATP6V0A1, PLAAT1, TMCC3, CCDC181, SFXN2, FAM185A, PDZD7, LZTR1, ATL2, ADAMTS1, ZNF165, STAT6, NHSL3, RAB10, DALRD3, B3GNT3, MTMR7, CREB3L2, RSRC1, TUBG1,
SF3B1, IL12B, KAT6B, IQCN, P4HA2, SCAF4, CMC4, HNRNPLL, FBF1, MYL5, RTRAF, ALG11, ADORA2A, ABCB10, GPR137, OCLN, TSN, MTCP1, CDC42SE1, BRCC3, UBE3C, SUV39H2, REX1BD, KIAA0319L, TBC1D25,
MPRIP, LINS1, ZNF546, RASGEF1C, CAMK1, CDKN1B, UBA1, PHRF1, TTLL12
